hsa-miR-4287
Homo sapiens, Harmonizome dataset TargetScan Predicted Conserved microRNA Targets

Link: http://www.targetscan.org/cgi-bin/targetscan/vert_70/targetscan.cgi?mirg=hsa-miR-4287
Set type: microRNA
Association: target gene-microRNA associations predicted using conserved miRNA seed sequences
Measurement: association by computational motif search

Genes (283):
CLMP, HELZ, DUSP6, METAP1, EFEMP2, TAF5, SEC22B, SLC34A2, NAA16, CCDC43, GPR161, RETREG1, WDR76, COL17A1, ORAI3, POLD3, DENR, STYK1, POLR2F, TOP1, EN1, SGCZ, VBP1, TIGD3, TBX15,
PIF1, HMGA2, SAXO6, FOXN3, HMG20A, WNT9B, ARL5A, NUAK1, TMEM64, FJX1, FNDC9, ENC1, BARX2, RIPK1, OSBP, PLEKHH2, FAM117B, RSU1, TOX2, PHF23, STK17A, PDE1B, CREB5, SAMD14, TLK1,
CPD, ANGPTL2, CAMK2A, CALB1, FAM168B, KLF12, TMOD3, ZSCAN12, P3H2, HOXA10, GRAMD4, DCC, TRIM66, USP14, PMPCB, WNT2B, KIAA1210, PRMT6, XPO5, PMEPA1, TGOLN2, RGL1, ATXN10, MRAS, RBM19,
FAM107B, CPT1A, KPNA1, ZSWIM7, NDST3, CLEC16A, KCNK10, UBE3A, CDH2, UBE2Z, DDX3X, NBN, LYZ, SNTA1, OPCML, ZNF384, LEPR, KPNA6, EIF2S1, YIPF6, CORO2A, CCNDBP1, HAS3, TCF20, MDN1,
NLN, GCC1, PSIP1, MID1, FAM120A, WASL, ZNF710, EPHA1, BAHD1, DDX3Y, RBM15B, B3GNT1, TSPAN5, ZHX3, ZNF395, KLHL5, SH3RF2, ERBB4, FGF7, NRARP, SGTB, LBH, HUNK, ZNF410, DIPK2B,
GLI3, DNAJC21, FAM170A, TMEM121B, TMEM39A, WTAP, TACC2, VCL, SLC4A10, HOXD13, DPH6, LRRC4B, KCNE3, VAPB, KCNQ3, RFX5, FREM2, BHLHE40, MYT1L, ROBO2, ETF1, MED26, PIK3C2B, SRSF6, SLC1A3,
BHLHE41, TTC28, DESI2, EIF4E3, BTG2, DCX, AHRR, CNOT6L, HMGN2, ARSB, C10orf53, COL8A2, COTL1, TANC2, FZD3, ZDHHC17, PI4K2A, PPP1R3F, TIMM10B, OGT, SOX11, DCP1A, SIN3A, PEG10, CAPN15,
BCL2L11, SDHC, DESI1, METTL9, TLE3, PHLPP2, SFXN5, EYA3, TRPC5, GABRE, PRKAA1, STARD13, NFE2L1, CNST, FAM76A, GYS1, ATG9A, IGSF9B, RAB1B, UBE2R2, CMTM3, NCKAP5L, EBF4, TMT1A, AGAP1,
NAPEPLD, TNPO3, BCR, PLP1, PDCD6IP, TSPYL4, ERGIC1, TUB, CALM1, ZNF48, NANOS1, ASPRV1, PPP6R1, STAT5B, OPN5, EDEM1, FUZ, ARMH3, CELSR3, ACSL4, MPDU1, CFAP263, SUPT16H, CADM3, CRTC2,
SMIM3, TXLNA, NFASC, ADRA2B, PTPRF, FOXH1, MDGA1, NONO, KRT80, MN1, TIMM17B, CNTNAP1, PRRT2, SFRP1, NCAN, CDS2, HLCS, KPNA4, ZNRF3, ARRB1, PSKH1, SP6, MFAP3L, PPP1R9B, UBN2,
KCNJ10, STX17, HIF1AN, WWTR1, PTPN14, ARAP1, CAMK2B, ZNF697, EHF, CNP, MEX3A, TNFAIP8L2-SCNM1, SCNM1, CYB5D1, LRRC58, ERP44, PTCH1, ATP2B2, INO80D, KCNA6, ST8SIA2, PAK2, AKT2, PPARA, LPP,
BSDC1, XYLT1, SH3BP2, TMOD2, RNF41, KLF13, APLN, ANTXR2
